Organism: Rattus norvegicus
Source: Gene Ontology annotations
Aspect: molecular function
Evidence codes: IEA electronic annotation; ISO sequence orthology

Genes annotated directly (1):
- Cd4 (Cd4 molecule): enables, IEA; ISO

GO term: interleukin-16 receptor activity
Combining with interleukin-16 and transmitting the signal from one side of the membrane to the other to initiate a change in cell activity.
Identifier: GO:0042012
Synonyms: IL-16 receptor activity; IL-16R
Parent terms: is a cytokine receptor activity
